Transcription factor: TCF7L1 (transcription factor 7 like 1)
Species: Homo sapiens
Database: ChEA3 tissue library, hematopoietic
Content: genes co-expressed with the factor in samples of this tissue

Co-expressed genes (300):
CTD-2026D23.1, FDX1P2, RP11-432M8.15, RP11-480D4.4, PLA1A, RP11-474G23.1, RP11-710M11.1, MAN1C1, OR4C16, SRL, C1orf115, TPM3P8, PCDHGA6, RP11-287F9.1, OR7E47P, YWHAZP7, PID1, RWDD4P2, OR5M13P, C19orf47, MTND2P8, RPL23AP15, VPS18, KRT8P9, RPL21P104,
DNAH9, RPSAP1, RPL12P18, RP11-44F14.1, OTUB1, AC007881.4, GAREM2, PLA2G4C, RBM20, CAMK2B, RP11-618N24.1, ZNF713, CYP3A4, TMEM165, ANKRD30BP2, C10orf55, AC005752.10, ZC3H12D, TMEM52B, SLITRK2, CCDC180, RPL7AP66, GYG2P1, TRPV3, PRDX1P1,
CTC-484M2.1, NRK, RPSAP48, SHH, MYL12BP2, RP11-628J14.1, ENO4, MROH5, BDH1, PDPN, USHBP1, DHFR2, SLC24A2, GREB1, KCNJ6, RPS3AP4, ZSWIM4, AC063956.1, AC063956.2, IGHVII-62-1, FXYD6P3, RP11-529J17.5, RP11-627K11.5, RP11-17E15.1, AC005042.1,
AC006499.9, AC007322.5, AC008622.1, AC008641.1, AC011380.1, AC012363.1, AC016734.1, AC018902.1, AC022210.1, AC026449.1, AC055866.1, AC069499.1, AC073130.2, AC091304.1, AC098784.1, AC104581.1, AC105009.1, AC126407.1, AL049872.1, AL138751.1, AL158839.1, AL356135.1, AP001888.1, CR759815.1, CR847794.1,
CT476828.15, CT476828.7, CT476828.8, CTD-2031P19.4, GU182354.5, GU182358.3, HCG19P, IGHD1-1, IGHD1-14, IGHD1-20, IGHD1-26, IGHD1-7, IGHD1OR15-1A, IGHD1OR15-1B, IGHD2-21, IGHD4-11, IGHD4-17, IGHD4-23, IGHD4-4, IGHD4OR15-4A, IGHD4OR15-4B, IGHD5-12, IGHD5-18, IGHD5-24, IGHD5-5,
IGHD5OR15-5A, IGHD5OR15-5B, IGHD6-13, IGHD6-19, IGHD6-25, IGHD6-6, IGHD7-27, IGHV1OR16-2, IGHVIII-22-2, KRT18P53, NMTRS-TGA3-1, RP1-66C13.2, RP11-145M9.2, RP11-157B13.10, RP11-23E10.5, RP11-324E6.8, RP11-395E19.5, RP11-432M8.4, RP11-435I10.6, RP11-467N20.8, RP11-552E4.4, RP6-166C19.17, RP6-166C19.18, RP6-166C19.20, RP6-166C19.23,
RPL41P5, TRBD1, TRDD1, TRDD2, TRDD3, TSPY16P, USP9YP22, USP9YP24, WI2-1043J20.1, GS1-388B5.8, AC087651.1, TSPY21P, RP11-483E23.12, RP11-536P16.11, CH17-184J24.5, AC087499.8, RP11-105L10.1, CTD-2057D4.2, RP11-507A3.1, CT47A6, RP13-177J6.1, RP13-177J6.2, TRAPPC2P9, RP1-37N7.7, ELOCP13,
CTD-2579N5.4, RP5-1193P9.2, RP11-42I10.3, TSPY18P, TSPY19P, RP11-485B17.12, CTB-147N14.7, KRTAP9-11P, CYP3A137P, CH17-223I5.7, SLC25A1P2, RP11-1236K1.11, AC006335.10, GU182354.3, AP000351.4, RP4-608O15.3, DUX4L12, AC010154.2, AL135842.1, RP11-790L1.3, KRTAP5-14P, RP11-492L8.1, ELOCP4, RPS27AP14, KSR1P1,
RP11-564H18.1, RP6-166C19.12, RP6-166C19.13, RP6-166C19.15, RP6-166C19.16, RP6-166C19.19, RP6-166C19.21, PRAMEF28P, REXO1L4P, RP11-568A7.1, RP11-153F5.2, RP1-202I21.3, RP11-932O9.3, RP5-1014O16.9, AC009947.2, RP11-160K17.1, GU182353.5, TRIM60P10Y, RP1-232L24.5, RP11-373F14.2, PLA2G12AP2, RP11-657G5.2, ELOCP5, RP11-167H9.1, GU182355.5,
RP11-726G23.8, AC137527.2, RP11-1437A8.7, RP11-23E10.7, RP5-901A4.5, RP1-138A5.2, RP1-209B9.2, USP9YP8, CTD-2194M22.1, RP11-700E23.3, RP11-75A5.1, RP11-144A16.4, GU182352.6, RP11-450H5.4, AC004386.3, RP1-107N3.2, AGPAT5P1, RP11-521D12.4, OR9G2P, AC007557.5, RP11-475F14.1, RP13-359K18.1, AC007274.2, RP11-468N14.8, CTC-457E21.7,
RP11-14J16.1, RP11-148O7.2, RP3-393B19.1, MOGAT3, AC007274.5, MTCO3P46, ELOCP17, AC009518.3, RP11-121C1.1, RP4-667H12.4, RBM22P7, AC006445.1, MTND5P22, TAAR7P, RP11-37O16.8, MYO3B, RCC2P2, IGHVIII-25-1, AC009121.1, WBP1LP5, HMGN1P34, HLA-DQB3, AC136289.1, CRPP1, CTD-2331H12.9,
DEFB117, RP13-34L8.8, ELOCP11, ELOCP16, RP11-510N19.3, AL133475.1, ELOCP10, ELOCP34, MTND1P1, MRPS17P3, RP11-484M3.5, RP5-1025A1.2, HLA-N, RP5-1021I20.7, TSPY24P, RP11-366N18.2, IGHD2OR15-2A, IGHD2OR15-2B, CH17-184J24.3, CH17-184J24.4, CH17-220P3.1, CH17-220P3.2, CH17-220P3.3, IGKV3-34, MID1
